Organism: Homo sapiens
Source: miEAA, NPInter mature

microRNAs (111):
hsa-miR-101-3p, hsa-miR-103a-2-5p, hsa-miR-106a-3p, hsa-miR-106b-3p, hsa-miR-1184, hsa-miR-1207-3p, hsa-miR-1208, hsa-miR-1257, hsa-miR-127-3p, hsa-miR-129-2-3p, hsa-miR-1291, hsa-miR-1298-5p, hsa-miR-1305, hsa-miR-130b-3p, hsa-miR-138-2-3p, hsa-miR-146a-3p, hsa-miR-1539, hsa-miR-17-3p, hsa-miR-182-3p, hsa-miR-187-3p, hsa-miR-194-3p, hsa-miR-19a-3p, hsa-miR-19b-1-5p, hsa-miR-19b-2-5p, hsa-miR-203a-3p,
hsa-miR-204-5p, hsa-miR-20a-3p, hsa-miR-20b-3p, hsa-miR-211-5p, hsa-miR-2115-3p, hsa-miR-214-3p, hsa-miR-216b-5p, hsa-miR-219a-2-3p, hsa-miR-26b-3p, hsa-miR-27b-3p, hsa-miR-29a-3p, hsa-miR-3117-3p, hsa-miR-3119, hsa-miR-3142, hsa-miR-3143, hsa-miR-3163, hsa-miR-3166, hsa-miR-3176, hsa-miR-3202, hsa-miR-323a-3p, hsa-miR-328-3p, hsa-miR-335-3p, hsa-miR-340-3p, hsa-miR-34a-3p, hsa-miR-34c-3p,
hsa-miR-373-3p, hsa-miR-374a-3p, hsa-miR-374b-3p, hsa-miR-378a-3p, hsa-miR-378c, hsa-miR-4256, hsa-miR-4273, hsa-miR-4288, hsa-miR-4289, hsa-miR-4294, hsa-miR-4307, hsa-miR-4312, hsa-miR-432-3p, hsa-miR-4324, hsa-miR-4327, hsa-miR-4329, hsa-miR-433-3p, hsa-miR-449a, hsa-miR-449b-3p, hsa-miR-454-3p, hsa-miR-489-3p, hsa-miR-504-5p, hsa-miR-511-5p, hsa-miR-513a-3p, hsa-miR-514a-3p,
hsa-miR-514b-3p, hsa-miR-516a-3p, hsa-miR-519a-3p, hsa-miR-519b-3p, hsa-miR-519c-3p, hsa-miR-519d-3p, hsa-miR-520f-3p, hsa-miR-520g-3p, hsa-miR-520h, hsa-miR-526b-3p, hsa-miR-541-3p, hsa-miR-543, hsa-miR-544b, hsa-miR-548c-3p, hsa-miR-548q, hsa-miR-556-3p, hsa-miR-558, hsa-miR-561-3p, hsa-miR-573, hsa-miR-578, hsa-miR-583, hsa-miR-597-5p, hsa-miR-607, hsa-miR-615-3p, hsa-miR-616-3p,
hsa-miR-622, hsa-miR-633, hsa-miR-640, hsa-miR-644a, hsa-miR-761, hsa-miR-769-3p, hsa-miR-802, hsa-miR-874-3p, hsa-miR-922, hsa-miR-93-3p, hsa-miR-934

microRNA set: MXI1
